# chromosome decondensation failure

Organism: Caenorhabditis elegans
Source: WormBase phenotype annotations

The process of decompaction of chromatin that changes chromosome structure from the condensed form to a relaxed disperse form is abolished.

Genes whose perturbation gives this phenotype (2):
- paa-1 (putative serine/threonine-protein phosphatase PP2A regulatory subunit): (RNAi) WBPaper00038325
- nuc-1 (Deoxyribonuclease-2): (allele) WB:WBVar00143968

Identifier: WBPhenotype:0002062
Parent terms: is a chromosome decondensation variant
